Organism: Homo sapiens
Source: Enrichr library BioPlex 2017
Set type: proteins that physically interact with the named protein or belong to its complex
Resource: http://bioplex.hms.harvard.edu/

Genes (25):
FAM221B TRIM11 CDYL MPP7 TBC1D22A TUBB3 PRKCSH LGALS1 TCAF2 EVI5L PKN3 RGS3 PLCD3 DENND6A IGSF8 HLA-DPA1 DENND11 TUBB8 TNFSF8 RAD51C TUBA4A EPHA4 THUMPD3 RTEL1 DLG1

Set: EFNB3
